Organism: Homo sapiens
Source: Harmonizome dataset TargetScan Predicted Conserved microRNA Targets
Set type: microRNA
Association: target gene-microRNA associations predicted using conserved miRNA seed sequences
Measurement: association by computational motif search

Genes (822):
MIEF1, ZNF287, ARRB2, SIRT5, JTB, PFN4, NAGK, ADTRP, TNFSF10, COL8A1, KCTD9, TMEM209, RIPK2, OLFML2B, SRP68, UST, AMTN, PPP4C, KCND2, ADK, ATXN7, SYNC, ARL5A, PHACTR4, KCTD11,
SRCAP, GABPB2, YBX1, YES1, ADGRF3, COA5, PRRX1, ARNT, FFAR3, STYX, SYT11, RYR3, RBM26, PMCH, AGA, HINT3, TCF7L1, NREP, NLK, GPR85, BRCC3, XYLT2, PCYOX1L, ZBTB39, TGDS,
PHACTR1, PDSS2, TTC29, NRG3, ADGRG1, PALMD, ENAH, EN2, CSGALNACT2, POLI, STXBP5L, PAPOLB, SLC39A14, JUND, ZFAND4, SNX13, USP16, BCL2L2, ERLIN2, TRIM71, ELAVL4, RALGAPB, CFAP418, AFAP1L2, AFF1,
PDS5B, PDPK1, ATP6V1C1, EMC8, DDX4, FUT9, KIF3A, VSTM4, CUTC, ZFP91, ALK, TMEM74, PLOD2, SP3, ILDR1, ERGIC2, CRPPA, SNAPC1, ATG10, MCTS1, SLC25A36, ADH6, BBS12, VGLL4, LSM5,
IFNGR1, ZNF606, AKAP12, MTCP1, CREBBP, GUCA1C, LIN54, SENP7, MFSD8, PCDHB12, NMT2, DSE, CSNK1G1, SPTBN1, DCAF7, LRP6, DESI2, DUSP19, ZNF277, PTPN11, ACSM2A, ASCL1, STXBP3, IDO2, VWDE,
SMAD3, PABPC1L2B, CHD9, PTGER3, MORF4L2, SLC9A1, CYTL1, PIGW, SMIM11, RBPMS2, ABCD2, OCA2, MMP16, SNX10, CPEB2, MED19, PUS7, ADIPOR1, ARL13B, MEDAG, VSX2, FBXO34, LYVE1, MEIS2, NHS,
PAFAH1B2, HIPK2, CHTOP, FAM8A1, UTRN, NETO1, C11orf87, AGO1, ARVCF, CCDC14, WASHC2C, PLPP5, ZNF81, APCDD1, DLG3, SMO, RTL6, ARMCX3, S100PBP, SMPD3, GPATCH4, SBSPON, H2AZ2, PLEKHA8, NUAK1,
TMEM161B, VGLL2, ARHGAP20, DDX55, CAVIN2, ENTPD1, SPOCK2, TSLIG3A, SNRPB2, TFF2, SNRNP27, PABPC1L2A, ERCC6, CA3, USP30, TLE3, MTHFD1L, SLC25A40, ZNF106, KANK4, ENOPH1, NDC1, DLG2, PLP1, KNG1,
ZMAT1, GLRA3, TLCD2, IPO11, NIPAL2, C8orf44-SGK3, SGK3, BLOC1S6, LIN7C, RIGI, PAX8, NR4A2, RALGAPA2, GSK3B, PTCHD1, NUDT13, THEMIS, GOSR1, PHLDA1, TCF12, PHACTR3, GCA, GRIA4, LOC100130705, GRAMD1C,
NR2C2, SPOP, SH3BP4, SLC17A8, GATA3, MAGT1, DAZ4, HRH3, CSGALNACT1, MBTPS2, TC2N, COPS2, FAM177B, GPAM, CELF6, INSYN2A, SLC4A10, HBEGF, TENM1, PTPRD, XKRX, XPO1, DAZ3, DAZ2, DAZ1,
KCTD5, TSSK1B, CNR1, THAP9, SIGLECL1, ETF1, MYOCD, YOD1, LMOD3, LRIG2, BHLHE40, KITLG, HOXB6, DCAF1, TMEM132B, DNAJC16, VNN1, CNOT2, ZMIZ1, ZSWIM7, FOXM1, IFRD1, TSPAN5, CSRP3, CRYBG1,
CD47, PFKFB3, C2CD2, YIPF2, RNF170, TET3, AMER1, XPNPEP1, TLX2, ACP3, SMIM20, GPR179, KLF7, SLC49A4, DNM1L, CUL4B, LYN, SLC8A1, KCNA1, C11orf97, ILRUN, RNF17, CSTF2T, RAVER2, TGFA,
JPH1, HMGCS1, PCDH17, MAP3K2, TRIM4, ANKRD17, CD3G, GLIPR1, SLC2A4, MUCL3, FRMD5, OTX1, CHUK, AMMECR1, ARID2, IKZF2, ZCCHC4, PRRG4, TSLP, ZFAND5, BICD2, CHST11, CDC42SE1, NFIX, NRARP,
CCDC25, PHLDB2, UNC5B, KLHL15, ATP2B2, MYOZ2, MTURN, MIA3, CALM1, ZNF331, C11orf58, LOX, EHD4, WASHC4, VASH1, SYT15, CBLN2, FAM170A, PDE3B, DLL1, CENPL, DIP2C, TBC1D2B, METTL4, FNBP1,
NDRG4, ERI1, HOXB9, VWA3A, MTM1, GLUL, PNMA2, SLC2A1, LUZP6, MMAA, STAC, KATNAL1, GDPD4, MAML1, ARHGAP28, CHL1, KLHL18, STX17, ATP23, TLR7, FLNC, CACUL1, PPP2R3A, XRRA1, MAPKAP1,
NDUFAF5, ETNK1, UVRAG, RNF182, NSD2, ITSN1, ALKAL1, GRAMD2A, CDADC1, UBALD1, ANK2, SLC9A6, TMEM178B, FST, CLDN8, CELF4, USP37, CTCFL, PATJ, SMOC1, HELZ, RNF180, PATZ1, SHISA9, SETD7,
MTPN, PAN3, ULK2, ENDOU, PSTK, ZEB2, TBK1, METAP1, RANBP17, SPRY4, OLA1, ASCL4, SLC24A4, PDE7B, PKNOX1, TBX15, TNS1, MOSPD1, ITPK1, DDX52, KCNG3, HS3ST4, TSC22D4, EGF, SLC11A1,
FKTN, CD28, ILDR2, CDKL2, DDX6, CALM3, POU3F1, C3orf80, NRK, AKAP6, FZD3, KMT2C, GPR55, SPRY1, TRPM7, EPG5, XRN1, ZNRF1, SUPT7L, RBMS1, SEC23IP, PDIA6, BTRC, C17orf75, RBMS3,
RGS9, ITGB1BP1, MYADM, MAK, TSTD3P, AP2B1, GSE1, GDAP2, IKBKB, HAVCR2, ACVR2B, ANKRD7, BAGE4, BAGE5, BAGE2, SAP18, BAGE3, AMOT, CD200, FOXD2, DTWD2, NDST3, RHBDL2, ANK3, GPBP1,
IPO7, RANBP9, N4BP1, DLGAP2, CTBP2, FKBP14, DNALI1, KIAA0513, CALD1, MTF1, PDCD4, NFAT5, RBM12, AP1M2, ATXN7L3B, TBC1D12, ZSCAN29, TIMCC, TIMELESS, SCLT1, SLC71A2, IL22RA2, ZNF507, NDFIP2, ALAD,
NEUROG1, WTAP, DARS2, RAB40B, FGD4, KCNJ16, CHORDC1, VIRMA, KDM2A, CLLU1-AS1, LPP, ASPH, GIGYF1, CTPS2, SYNRG, USF3, CNTD1, NABP1, UBE2W, IFT81, CDC14B, C1QTNF3, ST8SIA3, IL6ST, AADAT,
KCTD7, NCOR1, LIN52, RIOX2, TMED7, IL5RA, TMEM167A, BICD1, RAB14, HLA-DRA, GAS6, FBXO11, SYTL4, UFSP2, CTNNBIP1, NPTX1, CCNE2, DMC1, MFHAS1, BTG4, TFAP2B, CYLD, SMIM43, APLF, NOTCH2,
EPB41L4B, MYEF2, UBR5, SMCHD1, TRAF3, NRP1, PDK3, FXR1, DGKB, PAX6, SLC5A3, PEG3, FBXL5, TENT5A, OPTN, ZNF518A, DLGAP1, CSNK1A1, UBN2, EPHA2, AK4, KDM5A, CD83, RAPGEF2, ROBO2,
SLC7A14, CENPO, LMO4, ZDHHC20, SH3BGRL2, OPN5, UTP14C, CCPG1, FOXN3, ZNF697, GATA4, SBK1, MARCHF9, APAF1, SPECC1, MIP, USP46, CUX1, SLC6A15, SARM1, NSUN7, ZCCHC14, RBM3, AKAP13, ACE2,
N4BP2, KPNA4, DGKG, SLC4A8, ARRDC3, SAMD4A, LAMC1, CDC50A, TARDBP, SPOCK1, DOCK5, MELTF, SHISAL1, KMT2D, TBC1D30, MPZ, CFAP91, GRAMD2B, GRB10, TNFSF8, KRR1, JPH3, SETD1A, C1orf21, CTSS,
NKRF, FGFR1, YEATS2, PDCD6IP, GREM2, ZIC1, L2HGDH, NHSL1, SH3RF3, CACHD1, LHFPL2, ZNF740, PLXNA4, SAMD12, ZNF654, GABRA4, DLX6, ARK2C, SPNS2, FBXL20, PTCH1, UNC13C, C21orf91, NFE2L1, TMCC1,
SMAD2, TBC1D20, CSNK1D, HAUS2, CD84, EPOP, SMLR1, DSC3, LPIN3, PABIR2, MAFG, OLR1, ADAMTS6, GPR88, KDM5C, MTUS2, CCER1, MTMR12, USP9X, MAK16, ZFHX4, JARID2, RIF1, TRIM13, HCAR1,
APBB2, SMG1, NTN1, DDX3X, COL5A2, MSL2, SPRED1, MAP4K4, SRF, SETBP1, PER3, MEIS1, ZBTB44, GPR26, RPS6KA3, IGF1R, VAMP1, BTBD3, EFNB3, IRS2, DCX, SYN2, HDX, UBE2QL1, FIGNL2,
BRWD3, BAZ2A, WSCD1, ZNF84, ZNF286B, EXOG, FLG2, LSAMP, ZNF286A, RTL5, CDK12, ANKS6, EPS15, GRAMD4, AGAP3, GREM1, MYO10, CYBRD1, ANKS4B, SNTB2, FOXP1, FBXO45, UBL3, NIPA1, MOB4,
HSPE1-MOB4, APH1B, YPEL1, CASK, MSRB3, DIRAS2, ERBB4, LRRC58, ACADSB, NSL1, MIDEAS, PRDM16, MEX3A, MDGA2, ARHGAP31, KCNN3, SMARCA5, ZMAT3, LIFR, SLC35B4, ZNF516, THRB, SLC5A12, TOLLIP, LYRM2,
HCFC2, PSEN1, TNRC6C, MBNL3, PUM2, PLCXD3, GABRB3, GEN1, PRELP, SHE, CCDC6, GRK3, CAMK2A, KDSR, ZNF148, ARHGAP26, ETV6, PKNOX2, PRTG, RTL10, HNRNPA3, COL4A4, SSPN, DCC, MKLN1,
ONECUT2, SC5D, CACNA1C, SESTD1, ESS2, ANTXR2, GPC6, VAMP4, FAM216B, EFR3B, G2E3, NAA50, PDP2, CDK19, HLF, KDM7A, CXADR, ZHX3, STX3, NKTR, IL1R1, CLSPN, BTBD9, OPRK1, ADCYAP1R1,
SH3TC2, AAK1, WNK1, SPRY3, ST8SIA4, BTBD7, STRBP, BCL2L15, DIXDC1, SLAIN2, TSPAN14, ANKRD33B, CCND2, SYNCRIP, GXYLT1, ZNF831, JAKMIP3, DCUN1D5, PGR, HOOK3, ALX4, RNMT

Gene list: hsa-miR-4659b-3p
Link: http://www.targetscan.org/cgi-bin/targetscan/vert_70/targetscan.cgi?mirg=hsa-miR-4659b-3p
